# muscular dystrophy-dystroglycanopathy type B1

Organism: Drosophila melanogaster
Source: Alliance of Genome Resources disease annotations
Evidence codes: IEA electronic annotation

A congenital muscular dystrophy characterized by muscle weakness, cognitive impairment and brain abnormalities and has material basis in mutation to the POMT1 gene that encodes O-mannosyltransferase.

Associated genes (7):
- CG15483 (uncharacterized protein): implicated via orthology, IEA based on B4gat1 (Mmu)
- CG15651 (uncharacterized protein): implicated via orthology, IEA based on Fkrp (Mmu), fkrp (Dre)
- CG3253 (uncharacterized protein): implicated via orthology, IEA based on B4gat1 (Mmu)
- CG6805 (uncharacterized protein): implicated via orthology, IEA based on inpp5ka (Dre)
- CG9784 (uncharacterized protein): implicated via orthology, IEA based on inpp5ka (Dre)
- Dg (Dystroglycan): implicated via orthology, IEA based on dag1 (Dre)
- rt (rotated abdomen): implicated via orthology, IEA based on POMT1 (Hsa), Pomt1 (Mmu)

Identifier: DOID:0050588
Synonyms: CMD due to dystroglycanopathy; congenital muscular dystrophy-dystroglycanopathy with impaired intellectual development, type B1; congenital muscular dystrophy, POMT1-related; MDDGB1; MUSCULAR DYSTROPHY-DYSTROGLYCANOPATHY (CONGENITAL WITH IMPAIRED INTELLECTUAL DEVELOPMENT), TYPE B, 1; muscular dystrophy-dystroglycanopathy (congenital with impaired intellectual impairment), type B, 1
Parent terms: is a autosomal recessive disease; is a muscular dystrophy-dystroglycanopathy type B; is a intellectual disability
